# nuclear estrogen receptor binding (GO:0030331)

Organism: Rattus norvegicus
Source: miEAA, GO Annotations indirect mature

microRNAs (5):
- rno-miR-7b
- rno-miR-7a-5p
- rno-miR-27a-5p
- rno-miR-200a-3p
- rno-miR-31a-5p
